Central Retinal Vein Occlusion
Homo sapiens, Harmonizome dataset DisGeNET Gene-Disease Associations

Link: https://www.disgenet.org/browser/0/1/0/C0154841
Set type: disease
Association: gene-disease associations curated from genetic association studies
Measurement: genetic association by data aggregation from genome-wide association and other genetic association studies

Genes (35):
- VEGFA (vascular endothelial growth factor A)
- SERPINE1 (serpin family E member 1)
- VWF (von Willebrand factor)
- LOXL1 (lysyl oxidase like 1)
- SERPINF1 (serpin family F member 1)
- SEMA3A (semaphorin 3A)
- ERG (ETS transcription factor ERG)
- LPA (lipoprotein(a))
- MTMR11 (myotubularin related protein 11)
- ICAM1 (intercellular adhesion molecule 1)
- GH1 (growth hormone 1)
- S100A12 (S100 calcium binding protein A12)
- PLXNA2 (plexin A2)
- SERPINC1 (serpin family C member 1)
- PRXL2A (peroxiredoxin like 2A)
- LCN2 (lipocalin 2)
- LUC7L3 (LUC7 like 3 pre-mRNA splicing factor)
- PLA2G2A (phospholipase A2 group IIA)
- MTHFR (methylenetetrahydrofolate reductase)
- CIAO3 (cytosolic iron-sulfur assembly component 3)
- PNP (purine nucleoside phosphorylase)
- AGTR1 (angiotensin II receptor type 1)
- HPSE (heparanase)
- PGF (placental growth factor)
- IL6 (interleukin 6)
- NDUFAB1 (NADH:ubiquinone oxidoreductase subunit AB1)
- ADM (adrenomedullin)
- APLN (apelin)
- PLA2G6 (phospholipase A2 group VI)
- F2 (coagulation factor II, thrombin)
- MMP2 (matrix metallopeptidase 2)
- F5 (coagulation factor V)
- RAMP2 (receptor activity modifying protein 2)
- PLA2G1B (phospholipase A2 group IB)
- COX8A (cytochrome c oxidase subunit 8A)
